abnormal neuron proliferation
Mus musculus (genes given as human orthologs), Harmonizome dataset MPO Gene-Phenotype Associations

any anomaly in the ability of a neuron to undergo rapid expansion by cell division (Mammalian Phenotype Ontology, MP_0009967)

Link: http://www.informatics.jax.org/searches/Phat.cgi?id=MP:0009967
Set type: phenotype
Association: gene-phenotype associations from phenotyping studies of knockout mice
Measurement: association by various assays depending on phenotype

Genes (71):
ASCL1, ATOH1, BBS1, CDK5RAP2, CDKN1A, CDON, CEND1, CFL1, CHD7, CNR1, CNTF, CRMP1, CUX2, DAGLA, DAGLB, DGCR8, DMRTA2, FERD3L, FMR1, FOXC1, FOXG1, GAP43, GDPD5, GFRA3, GNB1,
GPR37L1, HLA-DQB1, HLTF, HPRT1, HSPA5, ID2, KDM2B, KIF20B, KIF26A, LHX5, LLGL1, LMNB1, LMNB2, MAGOH, MCPH1, MIR34A, NCOR2, NEIL3, NEUROG2, NOS3, NR2E1, PAX6, PHOX2B, PRKAB1, PRLR,
PRNP, PSEN1, PURA, RAG1, RBL1, RORA, SKOR2, SLC18A1, SMARCA1, SMARCC2, SOX11, TAMALIN, TDO2, TERT, TET1, TNFRSF1A, TP53BP2, TRPV1, TUBB2B, ZBTB18, ZNF423
